AC016831.7
Homo sapiens, miEAA, NPInter mature

microRNAs (15):
hsa-miR-192-3p, hsa-miR-655-3p, hsa-miR-142-3p, hsa-miR-369-3p, hsa-miR-486-3p, hsa-miR-423-5p, hsa-miR-215-5p, hsa-miR-106a-3p, hsa-miR-361-3p, hsa-miR-340-5p, hsa-miR-296-3p, hsa-miR-374c-5p, hsa-miR-367-3p, hsa-miR-5590-3p, hsa-miR-224-5p
